Organism: Mus musculus
Source: Alliance of Genome Resources disease annotations
Evidence codes: IEA electronic annotation

Associated genes (1):
- Atp4b (ATPase, H+/K+ exchanging, beta polypeptide): implicated via orthology, IEA based on ATP4B (Hsa)

Disease: autoimmune gastritis
An autoimmune disease of gastrointestinal tract that is located in the stomach.
Identifier: DOID:0040090
Parent terms: is a autoimmune disease of gastrointestinal tract; is a stomach disease
